MEOX1 (mesenchyme homeobox 1)
Homo sapiens, ChEA3 tissue library, lung

Content: genes co-expressed with the factor in samples of this tissue

Co-expressed genes (300):
AC005307.3, CRH, RP11-474G23.1, KIF4B, KCNK15, PITX3, AC006486.9, CT62, RP11-49P4.7, OR8B9P, RP11-109L13.5, HAPLN2, DAMA-236L13.20, ID3, CALR3, ZNRF2P3, BOLA2P1, RP5-862P8.3, CTD-2139B15.1, TPM3, CTB-14A14.2, AC145212.1, DHX37, RRP7BP, DDX12P,
H2BC13, VSIG8, WT1, OR10AE3P, EMG1, AC006538.4, H2BC7, AC018712.2, CTB-60B18.22, UNCX, H2AC10P, AF131216.1, SLC45A1, DAP3, RBM39, H2AC3P, RBM19, RP11-96L14.8, WDR70, TAF13, ST7L, H2BC15, ATXN7L2, TRMT11, H2BC4,
RCC1, MAGOHB, ABCC11, HJURP, GBX2, PHF20, RTEL1, MAP3K14, NPY, KLF2P3, DNAAF19, RP11-475E11.9, LRPPRC, CCR10, RP1-169K13.3, EXOSC3, H4C3, WDR4, RP11-977G19.10, PMS2P4, H2AC11, RP11-1021N1.1, HOXD11, VAX2, ADRA2C,
TEKT4P2, AURKB, PTCD3, KHDC4, ADGRF3, RAD51AP1, RBM15, BRME1, ACAD9, PAX3, UBE2C, RP11-77K12.1, ARL14, XXBAC-BPG246D15.9, PPAN, PIBF1, RPS6KB2, TROAP, H3C8, AL121578.7, SYCP2L, RP11-196G11.1, CDCA3, AC004987.10, TMEM217,
MYBBP1A, FAM117A, IFT80, C19orf81, LUC7L2, CGAS, RP11-33B1.1, TFPI2, PEX14, NOS2P1, PRKDC, THUMPD2, GPHN, FIGNL2, LNP1, IGF2BP3, UFSP1, GARIN5A, DDX27, MECR, DCAF8, CCDC142, RP11-53M11.5, SRBD1, RMND1,
TCHH, PMS2P1, RPS21, AJM1, KCTD13, H4C8, DCUN1D4, RNGTT, ITFG2, RPS15, HCG4P5, PSMD1, CPNE8, ZNF586, PRPF38B, NOP58, PANK4, FBXO47, DNAJC11, RP11-446E24.4, CCDC140, PMF1-BGLAP, ZNF786, TFAP2C, ALG8,
NAGS, RP11-613H2.3, ANKRD63, ARHGEF39, H3C10, MYPN, H4C5, RP11-209A2.1, NUP35, TRPC4, PTPN1, KLF14, GJB7, OR8R1P, NOP2, CTPS1, RAB28, RP11-302M6.4, AC141586.5, H4C16, RP1-34B20.21, ARMH4, CCDC137, RP5-874C20.8, TIGAR,
SEMA3C, RAD1, NGF, USP39, PMS2, NR2C1, GAPDH, CTNNBL1, CKS1B, MNAT1, PHOSPHO2, IGHMBP2, RNF216, MATN1, RP11-554D14.2, CTD-3105H18.16, RP11-22B23.1, SRSF10, PDSS1, UNC93B4, RAD54L, NDUFC2-KCTD14, AFG2A, AL358852.1, TFAP2A,
FAM86GP, DBF4B, USP21, RP11-541E12.1, HNRNPA2B1, NUP43, TGIF1, PUS1, ZNF767P, H2BC18, ACTR3B, L3MBTL1, PKMYT1, PPOX, RARRES2P11, GPR19, SRRM1, CHTF18, CRIPTOP2, ZCCHC7, DNAJA1, CEP128, GDF9, WWOX, DIAPH3,
ENO3, RFC5, PRPF18, MELK, TRAIP, TM2D1, SART3, OTP, MAGOH, FOXL2, THADA, WRAP53, RP11-140C5.3, VIM, GATA4, TAF2, EXOSC10, FZR1, RP11-849H4.2, SACK1D, AC037459.4, TMEM39B, CCDC159, SLC4A7, MICU3,
ZNF775, AC104532.2, RSPH6A, SHC1, EVC2, RRM2, AURKA, METTL1, USP36, CDCA8, CIP2A, FAM222B, NPHP3-ACAD11, RBM14-RBM4, KREMEN2, DDX31, TMPOP1, ISL2, KATNA1, POLR1E, TOE1, LEKR1, MARCHF7, ANKRD39, CROCCP2,
TMEM259, CROCCP4, AUNIP, RP11-262H14.5, PFDN2, DDN, TRPC4AP, FANCA, PUS7, CH17-270A2.2, MORN1, MRPS30, CLTA, MCM10, HCRT, DDX20, ENOX2, ZC3H11B, SEPTIN7P1, FHL2, SOX3, CDC6, GOSR2, SPMAP2L, RP11-305E17.4
